# superficial stratum of p2ZL

Organism: Mus musculus (genes given as human orthologs)
Source: Harmonizome dataset Allen Brain Atlas Adult Mouse Brain Tissue Gene Expression Profiles
Set type: tissue
Association: gene-tissue associations by differential expression of gene across tissues
Measurement: gene expression by in situ hybridization

High expression (187):
SERPINB2, EVA1B, TRIM33, IRF2, IQCK, PTK6, OR7C2, DLGAP5, GC, MLYCD, ABHD16B, PSTPIP2, MMP20, OSMR, SDHAF3, LCN8, KLK10, FBXL8, SAA2-SAA4, IL12A, GPR3, TBC1D14, OR14J1, GABBR2, TIPRL,
SMAD6, SHC1, TPGS2, ZNF428, CCNO, RAPGEF6, OR51F2, TNNT1, MAGEE2, ZNF616, KLF6, TPRG1, OXCT1, WRN, FGF16, SRA1, PAXX, ADAMTS15, CDH24, TLN2, HSF5, RAD50, SCGB1A1, PHETA2, SCIN,
CEACAM20, PGM5, XYLT2, TTC8, NUP35, RTP2, PPARD, USP51, TDRD5, MYCL, CORO2A, NEDD8, SLC10A6, FAM217B, CTXN2, IRF6, MLST8, ZMYND19, SLC29A1, IFI35, HDAC9, OMD, SPON1, SH3BP5, VANGL1,
PNLIPRP2, PTBP2, HES1, GDF11, ANAPC7, AP1G2, NSMCE3, WDR62, ATM, SART1, RAB3C, MARCO, AKR1E2, MED12L, UCN3, NAGS, KCNC2, LRTM2, ADGRF5, ITIH4, L1CAM, ABHD12B, SLITRK6, TELO2, RAMP3,
SLC37A1, TAB2, SPOCK1, CIB3, CCT7, GYS2, IAH1, MINDY3, ZP3, LEF1, SYDE2, ZNF423, QRFPR, PKP2, SLC26A9, CENPK, SFMBT2, PRELID1, YWHAQ, PNPLA1, SPATA4, IL17RE, PLEKHG1, BNIP2, F2R,
GPC1, SH3D19, SEPTIN10, SFSWAP, GJC1, NEK1, PRDX4, GIP, ANKRD34C, REEP2, TECTA, SULT1C2, MTHFS, PTPN3, SETD3, TTC19, CBLN4, SNUPN, GPR153, NHLRC2, CECR2, PPP2R3A, MAGEB18, NTNG1, TTC14,
RAP1B, GDPD5, PGK2, GABRA4, HOXD4, HAUS6, ATAD5, ADAM30, TENT5D, RIPPLY2, IQCH, CHST6, ANKRD23, EIF5A, LRRD1, UHRF2, BCL7C, ADARB1, NOX4, SOCS6, PRKCH, IL13RA2, CYB5R4, APOL6, ITM2B,
CCDC136, SQSTM1, SUFU, CZIB, SLC8B1, RASL11A, PYY, IL27RA, UBE2E3, TTC5, CLPX, CXorf65

Low expression (211):
FOXS1, CHIA, RAB32, MRPL24, P2RX2, APLF, ANKLE1, LRRC43, PRKAG3, TMEM231, ZFP82, KRT75, ASB10, STK40, CAMP, TMCO5A, DDIT4L, RANBP6, WDPCP, MYORG, GLOD5, TMEM253, F7, RRAS, MAGEA11,
TUBE1, VSIG1, GP9, TNFRSF11B, PKD1L3, EMILIN2, CXCR2, EPO, LEO1, PATL1, PLA2G2D, ZC3HC1, RUBCNL, ENPEP, UBIAD1, CDKN3, SLC25A24, S100A9, OR10S1, MRPS6, TOMM40, SCN9A, HESX1, PTPRU, RSAD2,
RPL12, TAS2R40, LYZL4, SLC22A12, MOGAT2, FTCD, FXYD4, HTR3B, NEUROD4, DNAAF5, GOLGA4, CNGA1, CIMAP1C, CYP27B1, OTX1, TLR7, DIPK2A, PPP1R3B, PSKH1, ALDH16A1, MYO15A, KYAT1, UGT2B10, F10, FIGLA,
MYO1A, CA13, RBPJ, BFSP1, GARIN2, EMILIN3, THRSP, DNAJB13, FBXO24, RNF213, COXFA4L3, ADORA2A, SUCNR1, NMB, FBXO5, LYG2, CCDC17, RPS6KA6, ZBTB25, CDX4, MRGPRX2, CAVIN2, MKRN2OS, WDR27, SLC19A2,
PDGFB, CTSE, PUDP, KLK14, SCP2, SHROOM1, BIRC5, SYCN, C2CD4A, PLAC1, FRG1, PCDHB14, PRIMPOL, ZAN, TEX35, HOXC8, UPK1B, NKAIN3, HOXC13, ATG7, LRRC52, MAX, INHBE, TGM6, SMIM8,
LAS1L, SLC5A2, MTHFD2, PLSCR1, NOM1, NUDCD2, WDR55, WDR46, MMP3, LEP, NDST3, THBD, NAA10, HUNK, GP1BA, GALNT12, CORIN, SOX5, CDKAL1, BCLAF3, STYXL1, FABP1, COMMD2, BET1, C16orf78,
ARHGAP5, FAT1, KIF17, GPC6, DUOXA2, ZSCAN30, AFM, ALDH9A1, HTR5A, TSTD2, SLC5A11, PARP9, ACSM4, MOSPD1, PTPRC, TSR3, CA1, SPATA18, POPDC2, CAPN9, PANX3, IRX4, ZNF770, PDE6A, KASH5,
ADAMTSL5, SNX4, PAX7, PNP, TMBIM4, PSAPL1, SUSD3, TPPP2, EPB41L1, KLF11, RFC3, CARF, TMPRSS11F, RPAP1, ZNF711, UGT2B28, BCL2L11, HYLS1, GARIN5A, CFAP65, MOGAT1, AVPR2, LGALS4, FBXL18, CIMIP2B,
TMEM181, GUCY2D, FGF6, DACT2, IGHMBP2, MYO1F, DPPA4, ACTRT2, DPH6, MMP19, DHRS7C
